Organism: Homo sapiens
Source: Orphanet rare diseases and associated genes

Associated genes (30):
- AHI1 (Abelson helper integration site 1): disease-causing germline mutation(s), PMID:22693042
- ARL13B (ARF like GTPase 13B): disease-causing germline mutation(s), PMID:18674751 PMID:20301500
- ARL3 (ARF like GTPase 3): disease-causing germline mutation(s), PMID:30269812
- ARMC9 (armadillo repeat containing 9): disease-causing germline mutation(s), PMID:28625504
- B9D1 (B9 domain containing 1): disease-causing germline mutation(s), PMID:24886560
- B9D2 (B9 domain containing 2): disease-causing germline mutation(s), PMID:26092869
- CBY1 (chibby 1, beta catenin antagonist): disease-causing germline mutation(s) (loss of function), PMID:33131181
- CEP104 (centrosomal protein 104): disease-causing germline mutation(s), PMID:26477546
- CEP120 (centrosomal protein 120): disease-causing germline mutation(s), PMID:27208211
- CEP41 (centrosomal protein 41): disease-causing germline mutation(s) (loss of function), PMID:22246503
- CPLANE1 (ciliogenesis and planar polarity effector complex subunit 1): disease-causing germline mutation(s), PMID:22425360 PMID:22693042
- CSPP1 (centrosome and spindle pole associated protein 1): disease-causing germline mutation(s) (loss of function), PMID:24360808 PMID:24360803
- HYLS1 (HYLS1 centriolar and ciliogenesis associated): disease-causing germline mutation(s), PMID:26830932
- IFT74 (intraflagellar transport 74): disease-causing germline mutation(s), PMID:33531668
- INPP5E (inositol polyphosphate-5-phosphatase E): disease-causing germline mutation(s), PMID:19668216
- KATNIP (katanin interacting protein): disease-causing germline mutation(s) (loss of function), PMID:26714646
- KIAA0586 (KIAA0586): disease-causing germline mutation(s), PMID:26096313
- KIAA0753 (KIAA0753): disease-causing germline mutation(s), PMID:28220259
- MKS1 (MKS transition zone complex subunit 1): disease-causing germline mutation(s), PMID:24886560
- OFD1 (OFD1 centriole and centriolar satellite protein): disease-causing germline mutation(s), PMID:19800048
- PDE6D (phosphodiesterase 6D): disease-causing germline mutation(s), PMID:24166846
- PIBF1 (progesterone immunomodulatory binding factor 1): disease-causing germline mutation(s), PMID:26167768
- SUFU (SUFU negative regulator of hedgehog signaling): disease-causing germline mutation(s), PMID:33024317
- TCTN1 (tectonic family member 1): disease-causing germline mutation(s), PMID:21725307 PMID:20301500
- TCTN2 (tectonic family member 2): disease-causing germline mutation(s), PMID:21565611
- TCTN3 (tectonic family member 3): disease-causing germline mutation(s), PMID:22883145
- TMEM218 (transmembrane protein 218): disease-causing germline mutation(s) (loss of function), PMID:33791682
- TMEM237 (transmembrane protein 237): disease-causing germline mutation(s), PMID:22693042 PMID:22152675
- TMEM67 (transmembrane protein 67): disease-causing germline mutation(s), PMID:17160906
- TOGARAM1 (TOG array regulator of axonemal microtubules 1): disease-causing germline mutation(s), PMID:32453716

Disease: Isolated Joubert syndrome
A rare, autosomal recessive congenital cerebellar ataxia characterized by congenital malformation of the brainstem and agenesis or hypoplasia of the cerebellar vermis leading to an abnormal respiratory pattern, nystagmus, hypotonia, ataxia, and delay in achieving motor milestones.
Identifier: ORPHA:475
Parent terms: is a Joubert syndrome; is a Multiple congenital anomalies/dysmorphic syndrome-intellectual disability; is a Genetic multiple congenital anomalies/dysmorphic syndrome-intellectual disability; is a Malformation of the cerebellar vermis
